microRNA set: negative regulation of coagulation (GO:0050819)
Species: Homo sapiens
Database: miEAA, GO Annotations mature

microRNAs (1):
hsa-miR-19b-3p
